Disease: progressive non-fluent aphasia
Species: Homo sapiens
Database: Rat Genome Database disease ontology annotations
Description: A primary progressive aphasia that is characterized by agrammatism, laborious speech, alexia, and agraphia, frequently accompanied by apraxia of speech.
Identifier: DOID:0081390
Synonyms: Agramatic variant of primary progressive aphasia; nonfluent agrammatic PPA; Non fluent Primary Progressive Aphasia; PPA Syndrome; PPA Syndromes; Primary Progressive Nonfluent Aphasia
Parent terms: is a primary progressive aphasia; is a Frontotemporal Lobar Degeneration
Evidence codes: IAGP association of genotype and phenotype

Genes annotated directly (1):
- TBK1 (TANK binding kinase 1): IAGP from ClinVar
